# flavin adenine dinucleotide binding

Organism: Homo sapiens
Source: Harmonizome dataset GO Molecular Function Annotations 2015
Set type: molecular function

Interacting selectively and non-covalently with FAD, flavin-adenine dinucleotide, the coenzyme or the prosthetic group of various flavoprotein oxidoreductase enzymes, in either the oxidized form, FAD, or the reduced form, FADH2. (Gene Ontology, GO_0050660)

Genes (70):
- ACAD10 (acyl-CoA dehydrogenase family member 10)
- ACAD11 (acyl-CoA dehydrogenase family member 11)
- ACAD8 (acyl-CoA dehydrogenase family member 8)
- ACAD9 (acyl-CoA dehydrogenase family member 9)
- ACADL (acyl-CoA dehydrogenase long chain)
- ACADM (acyl-CoA dehydrogenase medium chain)
- ACADS (acyl-CoA dehydrogenase short chain)
- ACADSB (acyl-CoA dehydrogenase short/branched chain)
- ACADVL (acyl-CoA dehydrogenase very long chain)
- ACOX1 (acyl-CoA oxidase 1)
- ACOX2 (acyl-CoA oxidase 2)
- ACOX3 (acyl-CoA oxidase 3, pristanoyl)
- AGPS (alkylglycerone phosphate synthase)
- AIFM1 (apoptosis inducing factor mitochondria associated 1)
- AIFM2 (AIF family member 2, ferroptosis suppressor)
- AIFM3 (AIF family member 3)
- AOX1 (aldehyde oxidase 1)
- CHDH (choline dehydrogenase)
- COQ6 (coenzyme Q6, monooxygenase)
- CRY2 (cryptochrome circadian regulator 2)
- CYB5R3 (cytochrome b5 reductase 3)
- CYB5R4 (cytochrome b5 reductase 4)
- CYBB (cytochrome b-245 beta chain)
- D2HGDH (D-2-hydroxyglutarate dehydrogenase)
- DAO (D-amino acid oxidase)
- DHCR24 (24-dehydrocholesterol reductase)
- DLD (dihydrolipoamide dehydrogenase)
- DPYD (dihydropyrimidine dehydrogenase)
- DUS1L (dihydrouridine synthase 1 like)
- DUS2 (dihydrouridine synthase 2)
- DUS3L (dihydrouridine synthase 3 like)
- DUS4L (dihydrouridine synthase 4 like)
- ETFA (electron transfer flavoprotein subunit alpha)
- ETFDH (electron transfer flavoprotein dehydrogenase)
- FMO1 (flavin containing dimethylaniline monoxygenase 1)
- FMO2 (flavin containing dimethylaniline monoxygenase 2)
- FMO3 (flavin containing dimethylaniline monoxygenase 3)
- FMO4 (flavin containing dimethylaniline monoxygenase 4)
- FMO5 (flavin containing dimethylaniline monoxygenase 5)
- FOXRED2 (FAD dependent oxidoreductase domain containing 2)
- GCDH (glutaryl-CoA dehydrogenase)
- GFER (growth factor, augmenter of liver regeneration)
- GSR (glutathione-disulfide reductase)
- IVD (isovaleryl-CoA dehydrogenase)
- KDM1A (lysine demethylase 1A)
- KDM1B (lysine demethylase 1B)
- KMO (kynurenine 3-monooxygenase)
- LDHD (lactate dehydrogenase D)
- MAOB (monoamine oxidase B)
- MICAL1 (microtubule associated monooxygenase, calponin and LIM domain containing 1)
- MICAL2 (microtubule associated monooxygenase, calponin and LIM domain containing 2)
- MICAL3 (microtubule associated monooxygenase, calponin and LIM domain containing 3)
- MTHFR (methylenetetrahydrofolate reductase)
- MTO1 (mitochondrial tRNA translation optimization 1)
- MTRR (5-methyltetrahydrofolate-homocysteine methyltransferase reductase)
- NDOR1 (NADPH dependent diflavin oxidoreductase 1)
- NOS1 (nitric oxide synthase 1)
- NOS2 (nitric oxide synthase 2)
- NOS3 (nitric oxide synthase 3)
- NOX4 (NADPH oxidase 4)
- NOX5 (NADPH oxidase 5)
- POR (cytochrome p450 oxidoreductase)
- PPOX (protoporphyrinogen oxidase)
- PRODH (proline dehydrogenase 1)
- SDHA (succinate dehydrogenase complex flavoprotein subunit A)
- SQLE (squalene epoxidase)
- TXNRD1 (thioredoxin reductase 1)
- TXNRD2 (thioredoxin reductase 2)
- TXNRD3 (thioredoxin reductase 3)
- XDH (xanthine dehydrogenase)

Link: http://amigo.geneontology.org/amigo/term/GO:0050660
